positive regulation of steroid hormone biosynthetic process (GO:0090031)
Mus musculus, miEAA, GO Annotations indirect mature

microRNAs (48):
- mmu-miR-466m-5p
- mmu-miR-669i
- mmu-miR-324-3p
- mmu-miR-9-5p
- mmu-miR-669j
- mmu-miR-298-5p
- mmu-miR-29a-3p
- mmu-miR-466i-3p
- mmu-miR-223-3p
- mmu-miR-466n-5p
- mmu-miR-125b-5p
- mmu-miR-141-3p
- mmu-miR-7b-5p
- mmu-miR-466d-5p
- mmu-miR-669m-5p
- mmu-miR-1187
- mmu-miR-466i-5p
- mmu-miR-466k
- mmu-miR-511-3p
- mmu-miR-615-5p
- mmu-miR-200a-3p
- mmu-miR-466a-5p
- mmu-miR-466j
- mmu-miR-425-5p
- mmu-miR-122-5p
- mmu-miR-296-3p
- mmu-miR-466e-5p
- mmu-miR-15a-5p
- mmu-miR-329-3p
- mmu-miR-466p-5p
- mmu-miR-362-5p
- mmu-miR-362-3p
- mmu-miR-448-3p
- mmu-let-7b-5p
- mmu-miR-18a-5p
- mmu-miR-466h-5p
- mmu-miR-133a-3p
- mmu-miR-3090-5p
- mmu-miR-1198-5p
- mmu-miR-466l-5p
- mmu-miR-494-3p
- mmu-miR-1a-3p
- mmu-miR-758-3p
- mmu-miR-3065-5p
- mmu-miR-30e-5p
- mmu-miR-29b-3p
- mmu-miR-24-3p
- mmu-miR-346-3p
